Organism: Homo sapiens
Source: Harmonizome dataset HPO Gene-Disease Associations
Set type: phenotype
Association: gene-phenotype associations by mapping disease genes to disease phenotypes
Measurement: association by data aggregation

Genes (9):
- MNX1 (motor neuron and pancreas homeobox 1)
- FREM1 (FRAS1 related extracellular matrix 1)
- SALL1 (spalt like transcription factor 1)
- KIF7 (kinesin family member 7)
- SALL4 (spalt like transcription factor 4)
- UBR1 (ubiquitin protein ligase E3 component n-recognin 1)
- MKKS (MKKS centrosomal shuttling protein)
- RECQL4 (RecQ like helicase 4)
- IL10RB (interleukin 10 receptor subunit beta)

Gene list: rectovaginal fistula
The presence of a fistula between the vagina and the rectum. (Human Phenotype Ontology, HP_0000143)
Link: http://compbio.charite.de/hpoweb/showterm?id=HP:0000143
